Organism: Homo sapiens
Source: Harmonizome dataset GeneRIF Biological Term Annotations
Set type: biological term
Association: gene-biological term associations from literature-supported statements describing functions of genes
Measurement: association by literature curation

Genes (57):
- ACE (angiotensin I converting enzyme)
- AIRE (autoimmune regulator)
- BDNF (brain derived neurotrophic factor)
- BRCA1 (BRCA1 DNA repair associated)
- CALCA (calcitonin related polypeptide alpha)
- CAPN3 (calpain 3)
- CASP1 (caspase 1)
- COMT (catechol-O-methyltransferase)
- CRP (C-reactive protein)
- CYP11B2 (cytochrome P450 family 11 subfamily B member 2)
- DRD2 (dopamine receptor D2)
- DRD3 (dopamine receptor D3)
- ELANE (elastase, neutrophil expressed)
- ENG (endoglin)
- F5 (coagulation factor V)
- FGF23 (fibroblast growth factor 23)
- FMR1 (fragile X messenger ribonucleoprotein 1)
- FOXP2 (forkhead box P2)
- FPR2 (formyl peptide receptor 2)
- FUT2 (fucosyltransferase 2 (H blood group))
- GABRA2 (gamma-aminobutyric acid type A receptor subunit alpha2)
- GCH1 (GTP cyclohydrolase 1)
- GJB2 (gap junction protein beta 2)
- HBB (hemoglobin subunit beta)
- HFE (homeostatic iron regulator)
- HLA-C (major histocompatibility complex, class I, C)
- IL10 (interleukin 10)
- IL1A (interleukin 1 alpha)
- IL1B (interleukin 1 beta)
- IL6 (interleukin 6)
- KCNH2 (potassium voltage-gated channel subfamily H member 2)
- KCNQ1 (potassium voltage-gated channel subfamily Q member 1)
- LOXHD1 (lipoxygenase homology PLAT domains 1)
- LRRK2 (leucine rich repeat kinase 2)
- MED17 (mediator complex subunit 17)
- MICA (MHC class I polypeptide-related sequence A)
- MICB (MHC class I polypeptide-related sequence B)
- MLC1 (modulator of VRAC current 1)
- MMP3 (matrix metallopeptidase 3)
- NPHS1 (NPHS1 adhesion molecule, nephrin)
- NPPA (natriuretic peptide A)
- NPPB (natriuretic peptide B)
- NR4A2 (nuclear receptor subfamily 4 group A member 2)
- OCA2 (OCA2 melanosomal transmembrane protein)
- PLAUR (plasminogen activator, urokinase receptor)
- PROC (protein C, inactivator of coagulation factors Va and VIIIa)
- SERPINA1 (serpin family A member 1)
- SLC6A3 (solute carrier family 6 member 3)
- SLPI (secretory leukocyte peptidase inhibitor)
- TNF (tumor necrosis factor)
- TNFRSF11B (TNF receptor superfamily member 11b)
- TNFRSF1A (TNF receptor superfamily member 1A)
- TNNT2 (troponin T2, cardiac type)
- TREM1 (triggering receptor expressed on myeloid cells 1)
- TSHR (thyroid stimulating hormone receptor)
- TYR (tyrosinase)
- WASHC5 (WASH complex subunit 5)

Gene set: community
